Organism: Drosophila melanogaster
Source: FlyEnrichr library GO Biological Process GeneRIF
Set type: genes linked to the term through PubMed papers that mention both

Genes (10):
Syp MCU Lim3 cuff Imp p115 Poxn Cdk1 Pc trx

Set: central complex development (GO:0048036)
